# positive regulation of calcium ion import

Organism: Canis lupus familiaris
Source: Gene Ontology annotations
Aspect: biological process
Evidence codes: IBA biological aspect of ancestor; IEA electronic annotation; ISS sequence or structural similarity

Any process that increases the rate, frequency, or extent of the directed movement of calcium ions into a cell or organelle.

Genes annotated directly (2):
- LGALS3 (galectin 3): involved in, IBA; IEA
- PDGFB (platelet derived growth factor subunit B): involved in, ISS

Genes annotated directly: involved in, IEA (5):
PDGFRB, TRPV2, STC1, GCG, CXCL12

Further genes annotated to more specific terms (1):
GRM6

Identifier: GO:0090280
Parent terms: is a positive regulation of calcium ion transport; is a regulation of calcium ion import
Regulates: positively regulates calcium ion import
Child terms with annotated genes: positive regulation of calcium ion import across plasma membrane (1)
